embryo development
Homo sapiens, Harmonizome dataset GO Biological Process Annotations 2015

The process whose specific outcome is the progression of an embryo from its formation until the end of its embryonic life stage. The end of the embryonic stage is organism-specific. For example, for mammals, the process would begin with zygote formation and end with birth. For insects, the process would begin at zygote formation and end with larval hatching. For plant zygotic embryos, this would be from zygote formation to the end of seed dormancy. For plant vegetative embryos, this would be from the initial determination of the cell or group of cells to form an embryo until the point when the embryo becomes independent of the parent plant. (Gene Ontology, GO_0009790)

Link: http://amigo.geneontology.org/amigo/term/GO:0009790
Set type: biological process

Genes (260):
ACVR1, ACVR1B, ACVRL1, ADAM10, ADAR, ADD1, AKIRIN2, ALKBH1, AMOT, ANGPT1, ANKRD11, APBA1, APBA2, APBA3, APOB, ARNT2, ATP5F1A, ATP7A, AXIN1, B9D1, BAG6, BCL2L1, BCL2L11, BMP2, BMPR1A,
BRCA1, BRK1, BTF3, C2CD3, C5, C6, CCM2, CCNB1, CCNB2, CCNK, CDK5, CDK5R1, CELF1, CELF4, CENPU, CERT1, CHD7, CHD8, COPS3, COQ7, CRIPTO, CTNNB1, CYP1A1, DAB2, DDX5,
DSC3, DUSP3, EDN1, EDNRA, EGFL8, EHMT1, EIF2S2, EIF4E2, ELL, EMX1, ENDOG, EPB41L5, EPN1, EPN2, ERCC2, ETNK2, EVX1, FGFR1, FGFR2, FLCN, FLVCR1, FOSL1, FOXA2, FOXC1, FOXD3,
FOXF1, FOXI1, FUT8, FXN, GABPA, GATA1, GATA3, GATA4, GATA6, GATAD2A, GDF3, GJA1, GJB3, GLI2, GLI3, GNA12, GNA13, GRHL2, GRIN2B, HAND2, HCN4, HEG1, HES3, HHEX, HINFP,
HSD17B2, HUS1, ICMT, IHH, INPP5B, INPP5K, INSL3, ITGB1, JAG2, KAT2A, KDM1A, KDM6A, KEAP1, KIDINS220, KLF1, KLF2, LAMA5, LIG4, LIMS1, LMX1B, LY6E, MAFF, MAFG, MAN2A1, MAPK8IP3,
MBD3, MBNL1, MDFI, MECOM, MFRP, MGAT1, MIB1, MRTFB, MSH2, MSX1, MTSS1, MYB, MYH10, MYH6, MYH9, MYO1E, NCKAP1, NLRP5, NMT1, NOG, NOS3, NOTCH1, NOTCH2, NOTCH4, NPM2,
NR5A2, NRG1, NRG2, OCRL, OOEP, OSR2, PCGF2, PCNT, PDGFC, PDGFRA, PDGFRB, PEG3, PITPNB, PITX2, PKD1, PLCG1, PLOD3, POFUT1, POFUT3, POLE, PTCH1, PTF1A, PTK2, PTPRR, PYGO2,
RAB14, RACGAP1, RAI2, RARRES2, RASA1, RBBP6, RCN1, RDH10, RESP18, RIC8A, RICTOR, RNASEH2B, RPA1, RPGRIP1L, RRN3, RTCB, RUNX1, RXRA, RXRB, SCEL, SCO2, SEC24D, SHH, SIN3A, SLC30A1,
SLC34A2, SLIT2, SMAD2, SMAD3, SMAD4, SMO, SOX10, SOX18, SOX5, SOX6, SOX8, SP2, SPEG, SRSF1, STIL, STOX2, SYF2, SYVN1, TAB1, TANC2, TAPT1, TBX3, TCTN1, TDG, TERF2,
TGFB2, TGFB3, TGFBR1, TGFBR2, TIE1, TMEM100, TNFAIP1, TP53, TP53BP2, TPM1, TRIP12, TSHZ3, TWIST1, UBE2A, UBE2B, UBR3, USP22, USP9X, VEGFA, VEZT, WDR19, WDTC1, WNT3A, WNT7B, WNT9B,
XRCC2, XRCC4, YBX1, YBX3, ZBTB18, ZFAND5, ZFP42, ZFPM2, ZMIZ1, ZNF335
